# protein homotetramerization

Organism: Pseudomonas aeruginosa PAO1
Source: Gene Ontology annotations
Aspect: biological process
Evidence codes: IDA direct assay

The formation of a protein homotetramer, a macromolecular structure consisting of four noncovalently associated identical subunits.

Genes annotated directly (1):
- PA0743 (NAD-dependent L-serine dehydrogenase): involved in, IDA PMID:22128181

Identifier: GO:0051289
Synonyms: protein homotetramer assembly; protein homotetramer biosynthesis; protein homotetramer biosynthetic process; protein homotetramer formation
Parent terms: is a protein homooligomerization; is a protein tetramerization
